Organism: Homo sapiens
Source: Probes & Drugs

Targets (4):
- FFP: biochemical pActivity 4.55
- KDM4E (lysine demethylase 4E): biochemical pActivity 4.4
- NPSR1 (neuropeptide S receptor 1): biochemical pActivity 5.3
- TGR: biochemical pActivity 4.35

Compound: WAY-241597
